# positive regulation of potassium ion export across plasma membrane

Organism: Macaca mulatta
Source: Gene Ontology annotations
Aspect: biological process
Evidence codes: IEA electronic annotation

Any process that activates or increases the frequency, rate or extent of potassium ion export across the plasma membrane.

Genes annotated directly (2):
- KCNIP2 (potassium voltage-gated channel interacting protein 2): involved in, IEA
- NPPA (natriuretic peptide A): involved in, IEA

Identifier: GO:1903766
Synonyms: up regulation of potassium ion export across plasma membrane; up-regulation of potassium ion export across plasma membrane; upregulation of potassium ion export across plasma membrane
Parent terms: is a positive regulation of potassium ion transmembrane transport; is a regulation of potassium ion export across plasma membrane
Regulates: positively regulates potassium ion export across plasma membrane
